# hereditary nonpolyposis colorectal cancer type 2

Organism: Xenopus laevis
Source: Alliance of Genome Resources disease annotations
Evidence codes: IEA electronic annotation

A Lynch syndrome that has material basis in heterozygous mutation in the MLH1 gene on chromosome 3p22.2.

Associated genes (1):
- mlh1.S (mutL homolog 1 S homeolog): implicated via orthology, IEA based on MLH1 (Hsa)

Further genes annotated to more specific terms (1):
msh2.L

Identifier: DOID:0070274
Synonyms: COCA2; familial nonpolyposis colon cancer type 2; FCC2; HNPCC2
Parent terms: is a Lynch syndrome
Child terms with annotated genes: Muir-Torre syndrome (2)
